microRNA set: chloride channel activity (GO:0005254)
Species: Mus musculus
Database: miEAA, GO Annotations indirect mature

microRNAs (72):
- mmu-let-7b-5p
- mmu-miR-136-5p
- mmu-miR-669c-3p
- mmu-miR-202-5p
- mmu-miR-1192
- mmu-miR-467b-5p
- mmu-miR-669m-3p
- mmu-miR-466n-3p
- mmu-miR-466f-3p
- mmu-miR-669f-3p
- mmu-miR-297b-3p
- mmu-miR-488-3p
- mmu-miR-24-3p
- mmu-miR-181a-5p
- mmu-miR-758-3p
- mmu-miR-541-5p
- mmu-miR-467f
- mmu-miR-706
- mmu-miR-377-3p
- mmu-miR-149-5p
- mmu-miR-324-3p
- mmu-miR-3103-3p
- mmu-miR-463-3p
- mmu-miR-297a-5p
- mmu-miR-712-5p
- mmu-miR-425-5p
- mmu-miR-190a-5p
- mmu-miR-129-1-3p
- mmu-miR-539-5p
- mmu-miR-96-5p
- mmu-miR-9-5p
- mmu-miR-7b-5p
- mmu-miR-19b-3p
- mmu-miR-376c-3p
- mmu-miR-3470a
- mmu-miR-686
- mmu-miR-6908-3p
- mmu-miR-1306-5p
- mmu-miR-466a-3p
- mmu-miR-495-3p
- mmu-miR-331-3p
- mmu-miR-129-2-3p
- mmu-miR-301b-3p
- mmu-miR-466e-3p
- mmu-miR-3064-5p
- mmu-miR-203-5p
- mmu-miR-362-3p
- mmu-miR-297c-5p
- mmu-miR-329-3p
- mmu-miR-17-5p
- mmu-miR-26a-5p
- mmu-miR-1947-5p
- mmu-miR-692
- mmu-miR-1896
- mmu-miR-34b-5p
- mmu-miR-3085-3p
- mmu-miR-6902-3p
- mmu-miR-466d-3p
- mmu-miR-129-5p
- mmu-miR-206-3p
- mmu-miR-466q
- mmu-miR-182-5p
- mmu-miR-1199-5p
- mmu-miR-199a-5p
- mmu-miR-15a-5p
- mmu-miR-199a-3p
- mmu-miR-297b-5p
- mmu-miR-5101
- mmu-miR-30e-5p
- mmu-miR-466i-3p
- mmu-miR-1a-3p
- mmu-miR-467g
